Coarse Tremor
Homo sapiens, Enrichr library DisGeNET

Set type: genes associated with a disease
Resource: https://www.disgenet.org

Genes (9):
- CHRM4 (cholinergic receptor muscarinic 4)
- SCN8A (sodium voltage-gated channel alpha subunit 8)
- ATP7A (ATPase copper transporting alpha)
- ADORA2A (adenosine A2a receptor)
- ADRB2 (adrenoceptor beta 2)
- HTR1A (5-hydroxytryptamine receptor 1A)
- TRH (thyrotropin releasing hormone)
- CYP2D6 (cytochrome P450 family 2 subfamily D member 6 (gene/pseudogene))
- ACHE (acetylcholinesterase (Yt blood group))
